Hepatitis B virus polymerase (gene: P)
Homo sapiens, Enrichr library Virus-Host PPI P-HIPSTer 2020

Set type: human proteins that interact, or are predicted to interact, with a virus or viral protein
Resource: http://phipster.org/

Genes (31):
- SQSTM1 (sequestosome 1)
- MSN (moesin)
- HSPA4 (heat shock protein family A (Hsp70) member 4)
- BAG3 (BAG cochaperone 3)
- YWHAE (tyrosine 3-monooxygenase/tryptophan 5-monooxygenase activation protein epsilon)
- STAT3 (signal transducer and activator of transcription 3)
- SUMO2 (small ubiquitin like modifier 2)
- SMAD3 (SMAD family member 3)
- U2AF2 (U2 small nuclear RNA auxiliary factor 2)
- FN1 (fibronectin 1)
- SIRT1 (sirtuin 1)
- CTNNB1 (catenin beta 1)
- YWHAB (tyrosine 3-monooxygenase/tryptophan 5-monooxygenase activation protein beta)
- EZR (ezrin)
- SRC (SRC proto-oncogene, non-receptor tyrosine kinase)
- UBD (ubiquitin like modifier D)
- TP53 (tumor protein p53)
- TRIM28 (tripartite motif containing 28)
- ELAVL1 (ELAV like RNA binding protein 1)
- YWHAG (tyrosine 3-monooxygenase/tryptophan 5-monooxygenase activation protein gamma)
- TARS1 (threonyl-tRNA synthetase 1)
- BRCA1 (BRCA1 DNA repair associated)
- EP300 (EP300 lysine acetyltransferase)
- ESR1 (estrogen receptor 1)
- VARS1 (valyl-tRNA synthetase 1)
- UBC (ubiquitin C)
- YWHAQ (tyrosine 3-monooxygenase/tryptophan 5-monooxygenase activation protein theta)
- PKM (pyruvate kinase M1/2)
- GRB2 (growth factor receptor bound protein 2)
- YWHAH (tyrosine 3-monooxygenase/tryptophan 5-monooxygenase activation protein eta)
- YWHAZ (tyrosine 3-monooxygenase/tryptophan 5-monooxygenase activation protein zeta)
